Organism: Danio rerio
Source: Alliance of Genome Resources disease annotations
Evidence codes: IEA electronic annotation

Associated genes (1):
- unc13a (unc-13 homolog A (C. elegans)): implicated via orthology, IEA based on UNC13A (Hsa)

Disease: intellectual developmental disorder with seizures and dysmorphic facies
An autosomal dominant intellectual developmental disorder characterized by mildly impaired intellectual development, learning difficulties, and early-onset seizures that are well controlled by medication that has material basis in heterozygous mutation in the UNC13A gene on chromosome 19p13.
Identifier: DOID:0061254
Parent terms: is a autosomal dominant intellectual developmental disorder
